GO term: female sex differentiation
Species: Rattus norvegicus
Database: Gene Ontology annotations
Description: The establishment of the sex of a female organism by physical differentiation.
Identifier: GO:0046660
Parent terms: is a sex differentiation; part of multicellular organism development
Child terms with annotated genes: female genitalia development (21); development of animal secondary female sexual characteristics (10); development of primary female sexual characteristics (165)
Aspect: biological process
Evidence codes: IEA electronic annotation; ISO sequence orthology

Genes annotated directly (2):
- Mir881 (microRNA 881): involved in, IEA
- Mir878 (microRNA 878): involved in, IEA

Genes annotated directly: acts upstream of or within, ISO (6):
Mir135a2, Mir138-1, Mir138-2, Mir182, Mir183, Mir96

Further genes annotated to more specific terms (187):
Srd5a2, Npr2, Lrp2, Eif2b4, Tox2, Adrm1, Sohlh2, Nell2, Cbr1l2, Inhbb, Fance, Sgpl1, Bcl2, Rbp4, Zfx, Hnrnpk, Dach2, Kit, Fmr1, Pgr, Fas, Gas2, Kdr, Cyp19a1, Msh4,
Fancb, Ereg, Agt, Phb1, Zfp42, Robo2, Taf4, Foxc1, Nobox, Tyro3, Mmp14, Myc, Nr2f2, Eif2b5, Hspa5, Serpine1, Tbx3, A2m, Tgfb1, Bcl2l1, Arid5b, Ncoa6, Lhx8, Sfrp1, Nppc,
Ahr, Acvr1b, Edn2, Idh1, Srd5a1, Bmpr1b, Dmrta1, Acvr1c, Spo11, Nefh, Irf2bpl, Qsox2, Myh9, Fst, Fgf7, Sirt1, Chd7, Amh, Bax, Acsbg1, Adcyap1, Mmp1, Sohlh1, Fshb, Capn5,
Icam1, Ccne1, Zfp830, Cdh6, Brca2, Tnfaip6, Vgf, Schip1, Fzd4, Col9a3, Tp63, Lhfpl2, Dmc1, Areg, Notch4, Ubb, Med1, Ccnd2, Wnt5a, Abcb1a, Amhr2, Ctnna1, Mmp13, Lsm14b, Nr5a1,
Pla2g4a, Nup107, Lhcgr, Fancf, Grk2, Ermp1, Ddit3, Foxl2, Stra6, Akap8, Abcb1b, Bak1, Kitlg, Csmd1, Gpr149, Hyal3, Lhx9, Stat5a, Lhb, Pdgfra, Nos3, Dll4, Atm, Inhba, Esr2,
Wnt4, Fshr, Mertk, Adcyap1r1, Slit3, Ccdc182, Abcg2, Ptprn, Pde4d, Immp2l, Arrb2, Cebpb, Nrip1, Casp2, Sprr2d, Stat5b, Cbr1, Fgf10, Vegfa, Lepr, Casp12, Cenpi, Pitx2, Hsd3b1, Mmp2,
Phb2, Ube3a, Lhx1, Fanca, Dach1, Chat, Ptx3, Adamts1, Pcyt1b, Plekha1, Tacr3, Mmp19, Nkx2-1, Bcas2, Angpt1, Lep, Foxo3, Slit2, Gdf9, Esr1, Arrb1, Notch1, Nr5a2, Afp, Lfng,
Fancg, Cbr1l1, Casp3, Smad4, Inha, Sod1, Ncoa3, Axl, Bmp15, Bmp4, Eif2b2, Tiparp
